ovary epithelial cancer
Rattus norvegicus, Rat Genome Database disease ontology annotations

An ovarian cancer that is derives from ovarian surface epithelium.

Identifier: DOID:2152
Synonyms: epithelial tumor of ovary; malignant epithelial tumor of ovary; ovarian epithelial cancer; ovarian surface epithelial-stromal tumor
Parent terms: is a ovarian cancer; is a carcinoma; is a Glandular and Epithelial Neoplasms
Child terms with annotated genes: malignant ovarian surface epithelial-stromal neoplasm (11047); ovarian mucinous neoplasm (1); ovarian endometrial cancer (1); Krukenberg carcinoma (1)
Further genes annotated only to more specific terms: 11023
Evidence codes: ISO sequence orthology

Genes annotated directly (32):
- Akap6 (A-kinase anchoring protein 6): susceptibility, ISO PMID:29979793
- Aspm (assembly factor for spindle microtubules): ISO PMID:24830737
- Aurka (aurora kinase A): disease progression, ISO PMID:18314619
- Brca1 (BRCA1, DNA repair associated): ISO from ClinVar PMID:21735045
- Brca2 (BRCA2, DNA repair associated): ISO from ClinVar PMID:10644434
- Brd7 (bromodomain containing 7): severity, ISO PMID:24198243
- Ccnb1 (cyclin B1): ISO PMID:19608149
- Ccng1 (cyclin G1): disease progression, ISO PMID:25981880
- Ccr3 (C-C motif chemokine receptor 3): severity, ISO PMID:20103664
- Chek2 (checkpoint kinase 2): ISO from ClinVar PMID:21876083
- Daxx (death-domain associated protein): ISO PMID:23539629
- Ercc1 (ERCC excision repair 1, endonuclease non-catalytic subunit): disease progression, ISO PMID:18640939
- Ercc2 (ERCC excision repair 2, TFIIH core complex helicase subunit): severity, ISO PMID:19786980
- Fubp1 (far upstream element binding protein 1): ISO PMID:30008853 | exacerbates, ISO PMID:29113212
- Gstm1 (glutathione S-transferase mu 1): disease progression, ISO PMID:17084623
- Gstt1 (glutathione S-transferase theta 1): disease progression, ISO PMID:17084623
- H19 (H19 imprinted maternally expressed transcript): disease progression, ISO PMID:10690526
- Htra1 (HtrA serine peptidase 1): treatment, ISO PMID:16767218
- Kif1b (kinesin family member 1B): susceptibility, ISO PMID:25854172
- Msh2 (mutS homolog 2): ISO from ClinVar PMID:11208710
- Nme1 (NME/NM23 nucleoside diphosphate kinase 1): ISO PMID:7622307
- Ntm (neurotrimin): ISO PMID:16115914
- Plk1 (polo-like kinase 1): disease progression, ISO PMID:14970859
- Plk3 (polo-like kinase 3): disease progression, ISO PMID:14970859
- Pms2 (PMS1 homolog 2, mismatch repair system component): ISO from ClinVar PMID:25741868
- Ptges (prostaglandin E synthase): ISO PMID:17107625
- Rad50 (RAD50 double strand break repair protein): ISO from ClinVar PMID:19409520
- Runx3 (RUNX family transcription factor 3): ISO PMID:18937968
- Sparc (secreted protein acidic and cysteine rich): ISO PMID:10502421
- Spink1 (serine peptidase inhibitor, Kazal type 1): disease progression, ISO PMID:15269150
- Srsf3 (serine and arginine rich splicing factor 3): ISO PMID:23748175
- Tab2 (TGF-beta activated kinase 1/MAP3K7 binding protein 2): susceptibility, ISO PMID:31485280

Shown not to apply (1):
- Rad51 (RAD51 recombinase)
